# Prominent ear helix

Organism: Homo sapiens
Source: Human Phenotype Ontology gene annotations

Abnormally prominent ear helix.

Genes with this phenotype in their diseases (7):
- DOCK7 (dedicator of cytokinesis 7): Early-onset epileptic encephalopathy-cortical blindness-intellectual disability-facial dysmorphism syndrome (ORPHA:411986, occasional)
- ZMPSTE24 (zinc metallopeptidase STE24): Hutchinson-Gilford progeria syndrome (ORPHA:740, occasional)
- ACBD5 (acyl-CoA binding domain containing 5): retinal dystrophy with leukodystrophy (OMIM:618863, 1/1)
- LMNA (lamin A/C): Hutchinson-Gilford progeria syndrome (ORPHA:740, occasional)
- PYCR1 (pyrroline-5-carboxylate reductase 1): PYCR1-related de Barsy syndrome (OMIM:614438, 1/1)
- ZMIZ1 (zinc finger MIZ-type containing 1): neurodevelopmental disorder with dysmorphic facies and distal skeletal anomalies (OMIM:618659)
- AFF2 (ALF transcription elongation factor 2): FRAXE intellectual disability (ORPHA:100973, frequent)

Identifier: HP:0009904
Parent terms: is a Abnormal helix morphology
